Gene list: adenine nucleotide transport
Species: Homo sapiens
Database: Harmonizome dataset GO Biological Process Annotations
Description: The directed movement of adenine nucleotides, ATP, ADP, and/or AMP, into, out of or within a cell, or between cells, by means of some agent such as a transporter or pore. (Gene Ontology, GO_0051503)
Link: http://amigo.geneontology.org/amigo/term/GO:0051503
Set type: biological process
Association: gene-biological process associations from curated gene annotations
Measurement: association by literature curation

Genes (8):
- CALHM1 (calcium homeostasis modulator 1)
- GJA1 (gap junction protein alpha 1)
- SLC25A17 (solute carrier family 25 member 17)
- SLC25A23 (solute carrier family 25 member 23)
- SLC25A24 (solute carrier family 25 member 24)
- SLC25A42 (solute carrier family 25 member 42)
- SLC25A6 (solute carrier family 25 member 6)
- SLC35B2 (solute carrier family 35 member B2)
